protein autophosphorylation
Mus musculus, Gene Ontology annotations

The phosphorylation by a protein of one or more of its own amino acid residues (cis-autophosphorylation), or residues on an identical protein (trans-autophosphorylation).

Identifier: GO:0046777
Synonyms: protein amino acid autophosphorylation
Parent terms: is a protein phosphorylation
Child terms with annotated genes: peptidyl-serine autophosphorylation (6); peptidyl-tyrosine autophosphorylation (15); peptidyl-threonine autophosphorylation (1)
Aspect: biological process
Evidence codes: IDA direct assay; IEP expression pattern; IMP mutant phenotype; ISO sequence orthology; ISS sequence or structural similarity; TAS traceable author statement

Genes annotated directly (68):
- Stk11 (serine/threonine kinase 11): involved in, IDA PMID:11853558; ISO
- Aatk (apoptosis-associated tyrosine kinase): acts upstream of or within, IDA PMID:17651901
- Met (met proto-oncogene, receptor tyrosine kinase): acts upstream of or within, IDA PMID:15314156 | involved in, ISO
- Aurkc (aurora kinase C): acts upstream of or within, IDA PMID:9809744
- Ptk2 (PTK2 protein tyrosine kinase 2): acts upstream of or within, IMP (occurs in endothelial cell) PMID:2132399
- Prkx (protein kinase, X-linked): involved in, ISS
- Htatip2 (HIV-1 Tat interactive protein 2): acts upstream of or within, ISO
- Stk33 (serine/threonine kinase 33): involved in, IDA PMID:18811945
- Mtor (mechanistic target of rapamycin kinase): acts upstream of or within, ISO PMID:15467718 | involved in, ISO
- Kit (Kit proto-oncogene receptor tyrosine kinase): acts upstream of or within, TAS PMID:12140361 | involved in, ISO
- Cad (carbamoyl-phosphate synthetase 2, aspartate transcarbamylase, and dihydroorotase): acts upstream of or within, ISO
- Camk2d (calcium/calmodulin-dependent protein kinase II, delta): acts upstream of or within, IMP PMID:12660151 | involved in, ISO
- Camk2a (calcium/calmodulin-dependent protein kinase II alpha): acts upstream of or within, IMP PMID:12660151 | involved in, ISO
- Prkaca (protein kinase, cAMP dependent, catalytic, alpha): acts upstream of or within, IDA PMID:17855365; IDA PMID:18191828
- Clk4 (CDC like kinase 4): acts upstream of or within, IDA PMID:9307018
- Eif2ak3 (eukaryotic translation initiation factor 2 alpha kinase 3): acts upstream of or within, IMP PMID:15542627; IDA PMID:9930704 | involved in, IDA PMID:12610133; ISO
- Flt3 (FMS-like tyrosine kinase 3): acts upstream of or within, IDA PMID:8183574; IDA PMID:8384358
- Jak2 (Janus kinase 2): involved in, IDA PMID:20304997; ISO
- Ttk (Ttk protein kinase): acts upstream of or within, IDA PMID:1375325
- Obscn (obscurin, cytoskeletal calmodulin and titin-interacting RhoGEF): involved in, IDA PMID:23392350
- Ddr1 (discoidin domain receptor family, member 1): acts upstream of or within, IDA PMID:10970885 | involved in, ISO
- Stk16 (serine/threonine kinase 16): involved in, IDA PMID:9712705; ISO
- Nlk (nemo like kinase): acts upstream of or within, IDA PMID:9448268
- Myo3a (myosin IIIA): acts upstream of or within, IDA PMID:21895655 | involved in, ISS; ISO
- Alk (anaplastic lymphoma kinase): acts upstream of or within, ISO | involved in, ISO
- Camk2b (calcium/calmodulin-dependent protein kinase II, beta): acts upstream of or within, IMP PMID:12660151 | involved in, ISO
- Lck (lck proto-oncogene, Src family tyrosine kinase): acts upstream of or within, IDA (occurs in T cell) PMID:8175795 | involved in, ISO
- Clk3 (CDC-like kinase 3): acts upstream of or within, IDA PMID:9307018
- Lyn (Lyn proto-oncogene, Src family tyrosine kinase): acts upstream of or within, TAS PMID:12192036; IDA (occurs in B cell) PMID:7499277; IDA (occurs in mast cell) PMID:9000133 | involved in, IDA PMID:11672542; ISO
- Epha8 (Eph receptor A8): involved in, IDA PMID:10498895
- Pdgfrb (platelet derived growth factor receptor, beta polypeptide): involved in, IDA PMID:14624252; ISO
- Zap70 (zeta-chain (TCR) associated protein kinase): acts upstream of or within, IDA PMID:8798454; IMP (occurs in T cell) PMID:9208839
- Irak3 (interleukin-1 receptor-associated kinase 3): acts upstream of or within, IDA PMID:12054681
- Brd4 (bromodomain containing 4): acts upstream of or within, IDA PMID:22509028
- Map3k3 (mitogen-activated protein kinase kinase kinase 3): acts upstream of or within, ISO PMID:15001576
- Stk39 (serine/threonine kinase 39): involved in, IMP PMID:16530727; ISO; ISS PMID:10980603
- Eif2ak2 (eukaryotic translation initiation factor 2-alpha kinase 2): acts upstream of or within, IDA PMID:15542627; IDA PMID:7519779 | involved in, IDA PMID:22801494; ISO
- Trim24 (tripartite motif-containing 24): acts upstream of or within, IDA PMID:10562550
- Fyn (Fyn proto-oncogene, Src family tyrosine kinase): acts upstream of or within, IDA (occurs in T cell) PMID:8175795 | involved in, ISO
- Vrk1 (vaccinia related kinase 1): acts upstream of or within, IDA PMID:14645249 | involved in, ISO
- Eif2ak1 (eukaryotic translation initiation factor 2 alpha kinase 1): involved in, IEP PMID:11560503
- Vrk2 (vaccinia related kinase 2): acts upstream of or within, IDA PMID:14645249 | involved in, ISO
- Csf1r (colony stimulating factor 1 receptor): involved in, IDA PMID:20504948; IDA PMID:8007983; ISO
- Ntrk1 (neurotrophic tyrosine kinase, receptor, type 1): acts upstream of or within, ISO PMID:19029245 | involved in, ISS; ISO
- Csnk2a1 (casein kinase 2, alpha 1 polypeptide): acts upstream of or within, IDA PMID:18191828
- Map3k12 (mitogen-activated protein kinase kinase kinase 12): involved in, IDA PMID:7983011; IDA PMID:8663324
- Lrrk2 (leucine-rich repeat kinase 2): acts upstream of or within, ISO PMID:16980962 | involved in, ISO
- Syk (spleen tyrosine kinase): acts upstream of or within, IDA PMID:8626447; IDA PMID:8798454; IDA PMID:9099676 | involved in, ISO
- Clk2 (CDC-like kinase 2): acts upstream of or within, IDA PMID:9307018 | involved in, IDA PMID:9852100
- Stk4 (serine/threonine kinase 4): acts upstream of or within, ISO PMID:11805089
- Fer (FER tyrosine kinase): acts upstream of or within, IDA PMID:12192036 | involved in, ISO
- Pak2 (p21 (RAC1) activated kinase 2): acts upstream of or within, ISO PMID:11805089
- Egfr (epidermal growth factor receptor): acts upstream of or within, IDA PMID:15314156 | involved in, ISO
- Hipk4 (homeodomain interacting protein kinase 4): acts upstream of or within, IDA PMID:18022393
- Eif2s1 (eukaryotic translation initiation factor 2, subunit 1 alpha): acts upstream of or within, IDA PMID:19139267
- Trim28 (tripartite motif-containing 28): acts upstream of or within, IDA PMID:10562550
- Tnk1 (tyrosine kinase, non-receptor, 1): involved in, IDA PMID:12789265; ISO
- Clk1 (CDC-like kinase 1): acts upstream of or within, IDA PMID:1825055
- Eif2ak4 (eukaryotic translation initiation factor 2 alpha kinase 4): involved in, IDA PMID:10655230; IDA PMID:16601681
- Ern1 (endoplasmic reticulum to nucleus signalling 1): acts upstream of or within, IDA PMID:11430819 | involved in, IDA PMID:25164867
- Trpm7 (transient receptor potential cation channel, subfamily M, member 7): acts upstream of or within, IDA PMID:16407977 | involved in, ISO
- Camk2g (calcium/calmodulin-dependent protein kinase II gamma): acts upstream of or within, IMP PMID:12660151 | involved in, ISO
- Pdgfra (platelet derived growth factor receptor, alpha polypeptide): involved in, IDA PMID:20110689; ISO
- Myo3b (myosin IIIB): acts upstream of or within, IDA PMID:21895655
- Lmtk2 (lemur tyrosine kinase 2): acts upstream of or within, ISO PMID:15005709 | involved in, ISO
- Irak1 (interleukin-1 receptor-associated kinase 1): acts upstream of or within, IDA (occurs in peritoneal macrophage) PMID:10549626; IDA PMID:12054681; ISO | involved in, ISO
- Ddr2 (discoidin domain receptor family, member 2): acts upstream of or within, IDA PMID:16806867 | involved in, ISO
- Ulk1 (unc-51 like kinase 1): acts upstream of or within, IDA PMID:10624947; IDA PMID:9600096 | involved in, ISO

Genes annotated directly: involved in, ISO (51):
Abl1, Acvr1b, Akt1, Bcr, Btk, Cdk5, Csk, Csnk1g1, Csnk1g2, Csnk1g3, Dapk1, Eef2k, Erbb2, Fes, Fgfr2, Fgr, Grk1, Grk5, Gsk3b, Hk1, Hspa8, Hspa9, Insrr, Map3k1, Map3k11,
Map3k13, Map3k9, Mapk14, Mapk7, Musk, Mylk2, Pak1, Peak1, Phka1, Pim1, Pim3, Prkca, Prkcd, Prkcg, Ptk6, Riok2, Ripk1, Smg1, Stk25, Tgfbr1, Thy1, Txk, Ulk2, Wnk1, Wnk2,
Yes1

Genes annotated directly: involved in, ISS; ISO (38):
- Nek6 (NIMA (never in mitosis gene a)-related expressed kinase 6)
- Tnik (TRAF2 and NCK interacting kinase)
- Chek2 (checkpoint kinase 2)
- Erbb4 (erb-b2 receptor tyrosine kinase 4)
- Flt1 (FMS-like tyrosine kinase 1)
- Ulk3 (unc-51-like kinase 3)
- Stk26 (serine/threonine kinase 26)
- Stk17b (serine/threonine kinase 17b (apoptosis-inducing))
- Mink1 (misshapen-like kinase 1 (zebrafish))
- Sik2 (salt inducible kinase 2)
- Sik1 (salt inducible kinase 1)
- Ntrk2 (neurotrophic tyrosine kinase, receptor, type 2)
- Mark2 (MAP/microtubule affinity regulating kinase 2)
- Pask (PAS domain containing serine/threonine kinase)
- Mak (male germ cell-associated kinase)
- Camkk2 (calcium/calmodulin-dependent protein kinase kinase 2, beta)
- Ephb1 (Eph receptor B1)
- Prkd1 (protein kinase D1)
- Slk (STE20-like kinase)
- Dapk3 (death-associated protein kinase 3)
- Flt4 (FMS-like tyrosine kinase 4)
- Tssk2 (testis-specific serine kinase 2)
- Fgfr1 (fibroblast growth factor receptor 1)
- Atm (ataxia telangiectasia mutated)
- Map4k1 (mitogen-activated protein kinase kinase kinase kinase 1)
- Dyrk1a (dual-specificity tyrosine phosphorylation regulated kinase 1a)
- Melk (maternal embryonic leucine zipper kinase)
- Stk10 (serine/threonine kinase 10)
- Hck (Hck proto-oncogene, Src family tyrosine kinase)
- Insr (insulin receptor)
- Oxsr1 (oxidative-stress responsive 1)
- Mapk15 (mitogen-activated protein kinase 15)
- Fgfr4 (fibroblast growth factor receptor 4)
- Stk24 (serine/threonine kinase 24)
- Igf1r (insulin-like growth factor I receptor)
- Kdr (kinase insert domain protein receptor)
- Mapkapk5 (MAP kinase-activated protein kinase 5)
- Map3k20 (mitogen-activated protein kinase kinase kinase 20)

Shown not to apply (1):
- Irak2 (interleukin-1 receptor-associated kinase 2): acts upstream of or within, IDA PMID:12220507

Further genes annotated to more specific terms (9):
Ltk, Prkg2, Map2k2, Pikfyve, Srms, Src, Ptk2b, Ros1, Mapk3
